Organism: Macaca mulatta
Source: Gene Ontology annotations
Aspect: molecular function
Evidence codes: IEA electronic annotation

Genes annotated directly: enables, IEA (12):
- E2F7 (E2F transcription factor 7)
- F7HNX0
- RARA (retinoic acid receptor alpha)
- HIF1A (hypoxia inducible factor 1 subunit alpha)
- HSF5 (heat shock transcription factor 5)
- HES1 (hes family bHLH transcription factor 1)
- ZBTB7B (zinc finger and BTB domain containing 7B)
- SOX13 (SRY-box transcription factor 13)
- NR6A1 (nuclear receptor subfamily 6 group A member 1)
- SMAD3 (SMAD family member 3)
- SPI1 (Spi-1 proto-oncogene)
- E2F8 (E2F transcription factor 8)

Further genes annotated to more specific terms (259):
LOC695478, GTF2IRD1, FOXR1, SATB1, ZNF750, TP53, ZC3H6, ZNF800, TRPS1, CTCF, GLIS1, HIC2, ZNF76, AEBP1, LOC720434, VAX2, HOXB13, NR2F1, MLXIPL, HIVEP1, NKX6-3, HES5, HOXA2, MXD3, HINFP,
ZBTB35, RORC, CC2D1B, LOC720024, PURB, ZC3H8, BCL11A, PROX2, KRABD4, ZBTB5, ZEB1, FOXP2, ESRRA, NR3C1, NFIL3, ZBTB12, ZGPAT, ATF3, ELK3, NR1D2, ZBTB7A, MSC, ZNF205, LOC721315, TBX21,
HOXD9, NFATC2, NKX6-2, BHLHE41, POU4F1, ZNF589, NFATC3, BACH2, F6YI58, ZNF648, VSX2, HMX1, ZBTB4, HEYL, KLF8, IRX1, NR2F2, EN1, FEZF2, THAP11, SOX30, ZNF217, ASCL5, NFATC4, GSC,
HAND1, SNAI1, TBX3, E2F6, RELA, PRDM16, HESX1, CREB3L1, ZNF337, ZBTB10, LOC114669762, ZNF225, NEUROG3, FOXO3, ZBTB16, OVOL2, ZNF572, ASCL4, IKZF5, FOXP1, HOXB8, ZNF202, MSX1, FOXK1, TGIF2LX,
ZBTB46, IRF3, CC2D1A, NR2C1, ZBTB32, SP5, ERF, ZNF140, SNAI3, ZBTB49, ZNF148, CREM, ZBTB2, ZFP90, TGIF2, ZNF536, POU6F1, ZNF652, ZBTB14, PRRX1, BCL6B, SCRT1, ZNF350, ZNF692, SP2,
ZNF558, OTP, HES6, PROX1, FOXP3, LOC693611, ZNF224, HELT, ZBTB18, DMBX1, FOXS1, ZKSCAN3, DACH1, ZNF354C, TFEC, NKX3-2, JUN, NR2F6, REST, FOXD3, ZBTB8A, GLIS2, TCF7L2, BATF3, SKI,
INSM1, KLF12, TCFL5, PRDM2, ISX, ZNF668, A0A1D5QGN1, TCF21, FEZF1, ZC3H4, ETS2, ZNF221, HEY1, FOXQ1, HIC1, ZNF254, ZNF239, ZBTB17, YY1, A0A1D5Q2R6, ZNF175, POU4F2, IRF8, ZBTB39, ZBTB34,
KCNIP3, FOXK2, NR2E1, VAX1, PAX6, LOC698907, MAFK, ZBTB33, PPARD, DEAF1, LOC106993074, TBX15, BACH1, PPARG, MXD1, ESX1, MAX, PPARA, MXI1, THAP1, GZF1, ASCL1, ETV6, ASCL3, ZBTB37,
TBX2, GFI1, SP3, ZNF281, SAMD7, HEY2, TGIF1, BCL6, ZBTB26, ZNF219, TCF3, PRDM1, NFKB1, HHEX, ARX, ETV3, ZBED2, PRDM5, PAX4, ZBTB45, PATZ1, SNAI2, KLF16, OVOL1, ZNF512B,
ZNF510, CDX2, MYC, ZEB2, ZFHX3, ASCL2, MNT, ZBTB6, NACC2, NR1D1, ZBTB20, NFE2L3, ZNF485, PRDM12, INSM2, MYPOP, HSF1, IRX2, NFX1, DLX4, CUX2, ZBTB21, SKIL, FOXP4, TFAP2C,
E4F1, SMAD5, ZNF530, ZBTB25, GATA3, SREBF2, MLX, IRX3, ZNF263

GO term: DNA-binding transcription repressor activity
A DNA-binding transcription factor activity that represses or decreases the transcription of specific gene sets.
Identifier: GO:0001217
Parent terms: is a DNA-binding transcription factor activity
Child terms with annotated genes: DNA-binding transcription repressor activity, RNA polymerase II-specific (264)
